Atg8-family ligase activity
Candida albicans SC5314, Gene Ontology annotations

Catalysis of the covalent attachment of the ubiquitin-like protein Atg8 family modifier to phosphatidylethanolamine or phosphatidylserine on a membrane.

Identifier: GO:0019776
Synonyms: APG8 ligase activity; Atg8-like ligase activity
Parent terms: is a ubiquitin-like protein ligase activity
Aspect: molecular function
Evidence codes: IBA biological aspect of ancestor

Genes annotated directly (2):
- ATG12: contributes to, IBA
- ATG5: contributes to, IBA
